Organism: Homo sapiens
Source: Harmonizome dataset COSMIC Cell Line Gene CNV Profiles
Set type: cell line
Association: gene-cell line associations by copy number variation of gene across cell lines
Measurement: copy number variation by microarray

High copy number (5):
- ERCC6 (ERCC excision repair 6, chromatin remodeling factor)
- C10orf71 (chromosome 10 open reading frame 71)
- MYCN (MYCN proto-oncogene, bHLH transcription factor)
- MYCNOS (MYCN opposite strand)
- SNORA40 (small nucleolar RNA, H/ACA box 40)

Gene set: COR-L321
cell line derived from -666 (Catalogue of Somatic Mutations In Cancer)
